RGL3 (Homo sapiens): relations recorded in curated interaction databases

RGL3 interacts with ALG1L1P (BioGRID) [PMID 33961781]; B4GALT2 (BioGRID) [PMID 33961781]; C9orf163 (BioGRID) [PMID 33961781]; CDHR4 (BioGRID) [PMID 33961781]; CHCHD3 (IntAct/BioGRID) [PMID 30021884]; CIAO2A (BioGRID) [PMID 33961781]; CIB2 (BioGRID) [PMID 33961781]; CLASRP (BioGRID) [PMID 33961781]; CRYBB3 (BioGRID) [PMID 33961781]; D2HGDH (BioGRID) [PMID 33961781]; DCTN3 (BioGRID) [PMID 33961781]; DHFR (BioGRID) [PMID 33961781]; DNAI2 (BioGRID) [PMID 33961781]; DNASE1L1 (BioGRID) [PMID 33961781]; EEF1AKMT3 (BioGRID) [PMID 33961781]; FAM200A (IntAct/BioGRID) [PMID 32296183]; FBXL9P (BioGRID) [PMID 33961781]; GALNT9 (BioGRID) [PMID 33961781]; HES6 (BioGRID) [PMID 33961781]; HRAS (IntAct) [PMID 34591642]; HSPB8 (BioGRID) [PMID 33961781]; INF2 (BioGRID) [PMID 33961781]; KLHL12 (IntAct/BioGRID) [PMID 32296183]; MIF4GD (BioGRID) [PMID 33961781]; NFKBIB (BioGRID) [PMID 33961781].
RGL3 interacts with NPAS1 (BioGRID) [PMID 33961781]; NPRL2 (BioGRID) [PMID 33961781]; NRAS (IntAct/BioGRID) [PMID 32296183]; NT5C (BioGRID) [PMID 33961781]; PLBD1 (BioGRID) [PMID 33961781]; PLEKHG7 (BioGRID) [PMID 33961781]; PPARD (BioGRID) [PMID 33961781]; PSG11 (BioGRID) [PMID 33961781]; RFXANK (BioGRID) [PMID 33961781]; RIT1 (IntAct/BioGRID) [PMID 32296183]; RIT2 (IntAct/BioGRID) [PMID 32296183]; RRAS2 (IntAct/BioGRID) [PMID 32296183]; SENP3 (BioGRID) [PMID 33961781]; SIRT6 (BioGRID) [PMID 33961781]; SULT1C4 (BioGRID) [PMID 33961781]; SWSAP1 (BioGRID) [PMID 33961781]; TFPT (BioGRID) [PMID 33961781]; TRIM35 (BioGRID) [PMID 33961781]; UBXN6 (BioGRID) [PMID 33961781]; USP32 (BioGRID) [PMID 33961781]; YPEL3 (BioGRID) [PMID 33961781]; ZNF252P-AS1 (BioGRID) [PMID 33961781]; ZNRD2 (BioGRID) [PMID 33961781].